Set: MGA
Organism: Homo sapiens
Source: Harmonizome dataset JASPAR Predicted Human Transcription Factor Targets 2025
Set type: transcription factor
Association: target gene-transcription factor associations predicted using known transcription factor binding site motifs
Measurement: association by computational motif search
MGA, MAX dimerization protein.  (NCBI Entrez Gene Database, 23269)
Link: https://ncbi.nlm.nih.gov/gene/23269

Genes (2500):
TCP10L, SERPINF2, SYCE3, CSF2RA, H4C15, CD300C, SLC39A13-AS1, QTGAL, CD300A, H3C7, PEAK3, RUNDC3B, EPS8L2, GRK1, TICAM1, PAX2, CYB5A, GPRIN1, BEST2, IL1RN, SASH3, PDE4C, MOBP, RBAK-RBAKDN, VTA1,
GNG8, NOD2, ALG1L2, PTTG1IP, EPX, JPH2, ZP4, RNF223, MOGAT2, RASGRF2, TAF11L7, CHRND, ZNF467, CHIT1, RRAD, PBX2, ZNF236, BOLA2B, ZNF701, AZIN2, PAGE4, HOOK2, GZMM, TBC1D25, CHGA,
SOX13, ACOD1, PIKFYVE, PJA1, UBE2Z, LYPLA2, KLC3, CUL9, EIF5AL1, CLEC17A, MAMSTR, HOOK3, PDE8B, PNKD, OR2D2, TCF7L1, OBSL1, NOLC1, SPATA17, SLC6A4, KLHL27, GRK2, SRRM3, CPXM1, MOGAT3,
AAMP, PTAFR, SLC25A15, C5AR1, RAET1G, DAG1, PAPOLG, LRIG1, AKR1C1, SDSL, VCX3B, ASMT, VDAC2, TANK, MRPL35, MUCL3, AGA-DT, TCEAL6, GAGE12C, GAGE1, GAGE13, GAGE12H, GAGE12D, GAGE12E, GAGE12F,
GAGE12G, GAGE2E, GAGE2A, OR7D4, XAGE1A, GIPR, IRAK3, IL3RA, CCL19, DNAJB8, CYP3A7-CYP3A51P, OR1N1, GPR25, MCEMP1, CEMP1, DHDDS, HIF3A, ASIC1, FOXD4L3, RTP5, TRIM6-TRIM34, APOC4, AKAP14, MYH16, CDHR2,
MAP3K3, ZCCHC7, TRPV2, KRT7, CHST11, HPR, METAP2, ATP13A2, PLPP6, PLIN4, IL9R, TMED5, FA2H, DYRK2, ZNF730, CSTB, RNF125, CA8, ZNF660, TIRAP, DDX59-AS1, SERPINF1, CD27, PRAMEF33, ZNF80,
SULT6B1, MIA3, OR1S2, TAF11L6, TAF11L4, NMRK2, STON1-GTF2A1L, H2BC4, COL27A1, RAET1L, TSHZ2, HOXD9, KLKB1, TAF11L14, MRPL19, PLPPR2, PRSS58, OR2M7, SMIM47, SYP, TMEM89, LOXL1, GGA3, S100A7, KIR3DL3,
GAPDHS, KCNG2, CRB2, DLC1, MSI2, VANGL1, SLN, ZNF276, DCUN1D4, ZNF761, SND1, KRTAP11-1, SSBP4, SLPI, MAGEA10, FGF13, OR2T34, CIRBP, FGFR4, CCM2, ST3GAL3, ARRB1, TMEM177, KDM2A, TSPYL2,
LINC02762, ZCWPW2, PIGP, KRTAP5-11, HAS3, NDUFB2, IRF7, TGFB1I1, OR10G3, ZG16, EPAS1, IL36B, KRTAP2-2, LACRT, TOR4A, BNIPL, SLC12A9, DCANP1, PCDHGA7, CYP4Z1, CTF1, SMOX, CD22, IL22RA2, ECRG4,
PPP1R1C, RGPD6, LNCOG, SPDYE14, STING1, HMGCS2, XAGE2, SSB, KCNV1, CCT2, IQUB, LRIF1, ATOH8, MTMR1, C5AR2, MEST, SIRPD, LBHD2, STYXL2, OR52E2, HSPA4L, SVOPL, PKHD1L1, PTPRF, CLTRN,
PLEKHH2, RASSF3, FCRL1, NUDT19, RUNDC3A, BSND, GAB4, CORO1A, RAD54L, CLPP, DRAM1, CRELD2, FCRL3, CFAP97D2, ZNF865, CWF19L2, APOBEC3G, FERMT3, PRELP, SHMT2, STARD6, PRAMEF26, KRTAP10-11, TNIP1, EDN3,
TSSK4, NUDT10, EXO5, NICOL1, B4GALNT2, NDUFV1, SOS1, PRAMEF20, ABCG4, COX8A, GNAI2, GALNT8, RNASE7, PKN1, CFAP73, CD160, ODF4, EHD2, ROPN1, BPI, FAM110A, DDX3Y, AGFG2, OR1D2, FOXD4L1,
SOAT2, SULT1C4, SOAT1, FAM180B, G3BP2, DNAH3, RFPL1, PIGU, EPHB1, ARK2C, MKNK2, PTCH2, PRB2, KDELR2, KCNA6, CXXC4, DAND5, IKBKB, PSG6, PSG4, FOXB1, GUCA2B, NPIPA8, LGALS9, LYZL2,
SUSD3, GABPA, AK4, SYNGAP1, TRAPPC2L, EVC, RFX6, HSP90AB1, FAAP20, NCF1, OR12D3, SLC5A11, HS3ST2, ZNF439, ATP5MF, ATP5MF-PTCD1, WTAP, TEX13A, SPINT4, PCOLCE, RCSD1, EXOSC4, VPS72, COMMD3-BMI1, GHSR,
EDRF1, NPIPA2, SH3GL3, SLC37A3, SERPINA9, FBXO6, WDR5, ISG20L2, EFNA3, TAF11L3, DPEP2NB, GNGT1, KRTAP10-2, MAL2, RNF185, EIPR1, POLR1H, TENM1, MTMR9, WFIKKN2, LEMD3, SCP2D1, ACTR6, TMEM150B, CALCOCO1,
IRGC, DOC2A, CDHR5, PSMA4, HOOK1, NAPEPLD, TGDS, GKN1, PROC, APOC3, ITCH, SYNC, MLLT3, NKX2-6, PAEP, COL5A1, FAM181A, EEF1AKMT4-ECE2, TMEM225B, VPS54, ARHGEF18, MFSD8, PRSS23, TIMM10B, ARFIP2,
PSMC1, SCYGR8, NGFR, USP32, GP1BA, LRRC52, TTLL10, ZNF175, EPHX4, TRIB3, LRP10, ELFN2, DPP7, LLPH, SLC38A3, NPBWR2, ARHGAP42, SPANXA2, SLC38A1, JMJD7, JMJD7-PLA2G4B, CGREF1, XNDC1N, LITAF, APOBR,
LYRM1, GNLY, CGRRF1, ARGFX, MYB, MSH2, GLP1R, CAND2, AVPR1B, KPLCE, ZNF700, DMBX1, FAXDC2, PPP3CA, F2RL2, ASB14, GLMN, PRR35, ST3GAL1, TGIF2-RAB5IF, MPG, NANOS3, DDB1, SCARB1, PAGE2,
PGK1, MRPL41, NHLH1, HTR3C, DVL1, TMEM47, ZDHHC12, NRL, CATSPER1, TSPAN32, GALP, KTN1, TPSD1, CPA1, HNF1A, CLCF1, MYL3, PAIP2, LELP1, ADGRA1, SRRM5, CDK10, NPS, TMEM80, CYB5B,
SYNGR2, RDH13, VCL, SLC61A1, FBF1, SEC14L5, RNF8, ANKLE1, TANGO6, UGP2, ATP6AP2, C1QTNF1, FGFRL1, PRAP1, HMGCL, MAP2K6, SFXN3, VCX, OR10H3, TOP1MT, ZNF30, CCDC74A, SLC1A6, CBARP, USP30,
SMPD1, G6PC3, TMEM191C, ZNF169, GOLGA7B, APOC1, PORCN, NUDCD1, XKR8, MGAM2, WDR64, ZNF282, RPL3L, CTPS1, LAPTM4B, TRIM48, HSBP1L1, PCNX1, MLIP, GLI3, PCDHB10, MCM7, MINDY1, PRUNE1, PDE6B,
KLF5, ARPP21, GAGE12J, BECN2, GPR148, TFR2, TOMM5, LARP1, PAPSS2, ZNF394, IFITM3, OR52E5, DGKQ, TMEM72, RAD51D, CD300LB, LYPD2, GPR52, CCDC182, TMED8, SAMD15, WNT8B, SPHKAP, SRFBP1, MZB1,
VTCN1, GPHRA, TPRX2, SPMIP9, GPHA2, CRNN, ARHGEF4, RASSF7, CLPSL1, SLC19A1, MAPK15, NRBF2, HELLS, BCL2L13, ATCAY, FRMD8, TEX51, PAM16, FARP1, TPSAB1, TIPIN, SIK2, ACOT2, FAM236A, ZNF805,
MLANA, DCTN6, PKN2, PAFAH2, NELFCD, ZNF490, ATP10A, NUCB1, PILRB, MTPAP, OR1J1, KDM4C, KRTAP10-1, CNPY3, DRP2, MAGEC1, BCAS3, DCLRE1B, HPSE, ZNF501, FLACC1, KRTAP5-2, CIB3, KLHL6, DHTKD1,
DBNL, OR2A7, ZNF483, MYO15B, GABRP, XAGE5, HNRNPM, CDHR4, LNX2, NAA40, SPRR1A, GPRC5A, OTOG, RPL10A, HSPB8, CEP295NL, TOR1B, SLC25A17, PNPLA6, MASP2, DES, SERPINB7, POLR1A, ZNF273, TACC2,
HRH2, TERF2, NPIPB15, TMC7, RRP1B, POLD3, KRTAP5-1, SEMA4A, RBP7, DNAJB12, ZNF74, NOMO3, NOMO1, GPR18, XKR9, SLC29A3, GINS4, GNB5, IQCN, HSPD1, ALG12, PXYLP1, CNKSR1, CDH15, IL2RA,
PCDH10, BNIP3L, CMBL, ZNF827, IL6R, ITPA, DNAH14, LCT, LGALS13, DPEP2, UNC13D, DDX60L, TRIM28, LACTBL1, KDELR3, INSC, TBX10, DEFB136, RPS3, DAGLB, ANKRD37, SYNE2, SOFU1, MAGEA1, GNPAT,
FSAF1, CD163L1, CTTNBP2, CD99, PLA2G1B, ALKBH5, USP5, KRTAP5-7, EEF1AKMT3, FANCG, GLYCTK, TATDN2, ATXN7L2, HNRNPH3, NUDT5, ANKRD12, GPAT3, PPIL2, PRX, MEF2D, APOBEC3H, FUBP3, SCN2A, PTBP1, MRPL43,
ZNF574, TEKTL1, OR2C3, OXT, INS-IGF2, INS, ZSWIM9, OR51B2, SYMPK, PSG8, CLEC18C, OR13C5, ITM2C, CCDC61, DNAJC15, DHX34, ALCAM, NPRL3, CYP24A1, GAD1, WIPI2, OR8U3, FAM237A, TAC3, USP37,
VAC14, SPNS2, HNRNPCL4, FZR1, TNNI2, FAM32A, GIPC1, ZNF446, PGM5, ISLR, KRTAP13-1, GCGR, FBXO43, RPS4Y2, GGT6, CHP2, CNTLN, GMDS, GPR142, B3GNT5, KIAA0040, HEATR6, AMMECR1L, CCR7, GNG14,
SEL1L2, UPK3B, MAGEC3, SMAGP, UBE2D4, URGCP, CTAG1A, CCDC66, ZNF763, FAM170A, CCDC63, IL17C, ADCY2, KRTAP19-2, CCSER2, SENP2, MAP4K5, LSMEM2, UGT1A6, RIPK1, POLR2J3, ADAMTS18, TTC12, CNTD1, NFATC2IP,
KCNK7, SNX20, MACROD2, PTPN11, YTHDF2, ARK2N, CD320, GNAI3, CD40, MT1HL1, CAVIN2, SAMD11, RHOC, REP15, CHMP4B, MRPL23, ZNF48, PODXL2, ZNF121, ACSM1, DPP9, C1QTNF4, MLLT6, SALL4, PARD3B,
COASY, UBL4B, TBC1D26, ERICH6, AMT, ARF3, GET3, CCDC47, ALPP, CD200, MCM10, CLPS, DRC7, PRAMEF15, TBC1D19, TM9SF2, TMEM268, FAM240A, SNX21, TNNC2, NUP133, G2E3, OR1D5, RAB19, STPG3,
NDUFAB1, NINJ2, ZNF165, RBM14-RBM4, HPD, RHOBTB1, SMPDL3B, CCL17, SLC4A1, HSD11B2, LZTS3, SSR4, VAMP5, ZNF23, TRAPPC1, CNTROB, NCAPG, EMC8, GAGE10, STMN4, TMPRSS4, CIMIP7, COX4I1, DHRS7, FDFT1,
GABRR1, CAMK1, OSGIN1, IKBKE, PLAAT3, ZNF212, SIGLEC7, KRT39, CCNY, KRT6A, AIFM3, CYP2C18, KRABD1, SERPINI1, FOXD4L4, PODN, RFXAP, PCDHB16, RUNX1, KCNC3, GPAT4, SCYGR1, PLGRKT, FSCN1, GLIPR2,
OR3A3, KANSL3, FER1L5, P2RY8, STK17B, LGALS3, SNX3, BEST4, EXOSC5, CMTM2, SWAP70, CA4, YWHAZ, ANXA8L1, MCF2L, AMMECR1, GNG5B, GSDMD, LYRM4, CDH11, SGK3, SLC39A13, TUBGCP4, HSBP1, WAC,
SPACA7, SLC26A9, RAB15, DDX10, CHEK2, DYNAP, KCNN4, RPS27A, FOXK2, GARIN5A, CDC42BPG, PADI4, MED6, REXO2, H2AC11, ZNF160, CPA4, OR2G2, ITPR1, ARRDC2, GNAI1, SEC22A, DDTL, SMIM29, ADAD2,
WFDC3, DNTTIP1, PDE5A, CKM, MUTYH, MRPL4, ZNF770, FNDC7, CGB1, NRSN2, HLA-DOA, NDUFS7, HOPX, SLC4A9, BBOX1, MGMT, PTGES3L-AARSD1, PTGES3L, RUNDC1, HPDL, GPR26, MPV17, PDPK1, FAT3, ARL4A,
VSTM1, STK32A, OR10V1, GAPVD1, RIOK1, CHST12, ARPC1B, MVP, COX7B, IVNS1ABP, STRIP2, DCUN1D3, ERI2, CMTM3, LIN28A, MALSU1, MMACHC, NDNF, EPB42, ATOH1, ARFGAP3, PTCD1, DBH, VWF, FAM9B,
KCNE1, VSIG2, ATP2B4, GOLGA6L6, GOLGA6L1, GOLGA6L24, GOLGA6L26, CDK12, ARID1B, LY75-CD302, ZEB1, ECM2, PLCG2, SLC25A35, TMEM154, EPHA3, IGSF23, OR5F1, KLHL34, EGFL6, METTL25B, MTMR11, TAF11L13, MTX2, MYL4,
OR5M10, HAUS8, NRP1, ZBTB48, TLR3, WDR45, SLC22A4, NCEH1, ZNF496, SPINK14, MYOM2, ZNF461, SEPSECS, GRM7, TWSG1, PGAM4, ZNF831, KIR3DL2, RECK, POLR2H, SPDYE8, BICC1, EPN3, TGM3, MYO1G,
GREB1, S100A9, ARHGAP25, EPHA1, LRRTM4, NTNG2, OPA3, MED27, TP53AIP1, PRDM8, OR6B2, XCL1, KIFC1, LIN9, CCR3, CPQ, SYNE1, GALNT15, ACD, MRPS7, TNF, NLRP3, GPR162, PLAU, VCX3A,
GCNT1, OGFOD2, MOGAT1, KRTAP10-4, OR10G2, NUP62, OR51E2, OR51C1, DHRS7B, ZDHHC7, CDK9, SLC25A31, FAM236C, STOM, UBE2E1, NECAB3, ZKSCAN2, TMEM74B, KRTAP19-5, TEKTIP1, IL33R, IL18R1, NFIX, ABCD4, EZHIP,
HSD17B4, CSTF3, CSPP1, ATP7A, PHKG2, SLC38A8, FCHSD2, NFS1, ROMO1, SLC11A1, LRRC27, SCN8A, SERHL2, PLA2G4E, RBMS2, PERM1, RRP7A, KLF4, CCDC124, SPTLC1, ARHGAP31, IL12RB1, CALB1, IL4, AKR1A1,
FABP6, RTL6, TXNL1, UMODL1, JUP, ISG15, GPR78, TACC1, GCM2, PNLIPRP1, AFF3, KRABD5, HSDL1, DNAAF1, LRRC18, TVP23C-CDRT4, HNF1B, GPER1, PHF8, ZNF579, PALD1, ZNF559, ZNF559-ZNF177, OCRL, WNT3,
WNT9B, COL20A1, MTHFD2, KCNF1, ORC4, TTF2, PMPCB, SPANXB1, TRPC5, RTL4, ENTPD6, SLC7A6, NLRC5, FOXRED1, DEFB103B, PYDC1, TRAF3IP3, PRM2, GNB3, STK36, RNF25, OR7D2, P4HA3, NKG7, HSP90AA1,
PSKH2, PACSIN3, SYCN, OR8D4, LOC102724652, DENR, AMZ1, ENOX1, SPTBN4, LRRN4, NXF2B, CHI3L1, PIERCE1, DNASE1L2, SRSF8, FAM120B, TTC3, CHRD, CNTN2, CASD1, LEF1, FAM120AOS, DGUOK, BORA, MZT1,
NPY, KDELR1, OR10H5, S100A7A, PHGR1, KCNT1, GRB7, HARBI1, BUB1B-PAK6, NCAN, IQCC, H2AB2, CCDC18, MKRN3, PELI3, ARPC4-TTLL3, FAM90A15, FAM90A20, FAM90A5, FAM90A13, FAM90A3, P2RY10, TEX19, DEFB118, SNCG,
MEF2B, BORCS8-MEF2B, CCDC107, RHOD, ZNF580, PLCXD1, ASCC1, KLK1, DPEP1, FMNL2, UQCRFS1, CHST15, CFAP44, TMEM95, MAGI2, REST, HTR3A, NSD2, ERICH1, SPSB1, NPNT, PPT2, ZFHX2, KCNH8, PLA2G4B,
MEA1, MEX3C, UPF1, FCGRT, CTRL, CTNS, EIF3B, SHPK, ANLN, GBP6, TMEM213, GUCA1ANB-GUCA1A, PDCD6, SPDYE6, LIMK1, OPTN, ADGRE5, MFAP5, DDX27, PTPN1, VNN1, ATP10D, PNLDC1, FGD2, SARNP,
OR51L1, PTPRE, KCTD2, HVCN1, FFAR2, AQP8, DRD3, BANF2, RANGRF, CCDC160, SLC4A3, NFKB1, BATF2, LIPG, KLK8, IVD, ENTPD3, RNF138, SRRT, PSEN1, ZNF714, ZNF202, OR5P2, MTMR14, CBLIF,
MYLK3, SLC25A33, TLCD4-RWDD3, CCDC9, SNX9, GOLGA4, ATP5IF1, IL17B, HCK, RCC1, CHAMP1, GCNT3, RNF151, BFSP2, OR2T8, MICB, ACOT11, DNPEP, CCDC183, TMEM270, BRWD1, MCTS1, NLRX1, FBXL2, LITAFD,
OR2W1, APBA2, OR14A16, MGA, FUT2, CERKL, NEUROD1, SLC25A45, RPS3A, TSPAN4, ITIH2, ADAMTS3, CLDN4, ASIC2, CDCA3, CSNK2A2, CD36, CLSTN1, LDHD, CYFIP2, SNRNP70, SBNO1, SFXN5, TRIM72, EEF1A2,
RGS8, UNC93A, JAGN1, SCPPPQ1, ARID3A, PNPLA2, LTA, SERPINB1, NANOS1, ESR1, ZNF628, SPRYD7, TNRC6A, NSUN3, DRC11L, DNHD1, CXXC5, TMPRSS7, UCP3, CD19, APOBEC1, CYGB, WDR43, PLA2G4F, OR52B2,
DEPDC7, ZNF587, CSP2, GFI1B, GP6, OR6C65, TPRA1, TLCD1, GML, CXCR1, SLC44A5, FCSK, QTRT1, CCDC117, SLC27A4, SRP19, ZSWIM1, S100A11, FBLN1, GAB2, P2RY13, ATP6V0B, OR2A42, FBXL15, MLH3,
TMEM231, PLCB4, TUBA8, TMEM236, CADPS, CBY3, ABRA, NIP7, ZBED2, VWA1, CLEC4A, TSPAN15, ZNF853, CLDN6, SELENOW, AFM, WFDC2, DNAJC24, DCDC1, ST3GAL5, NFKBIB, MAGEA2B, AMOTL2, ZCCHC12, KCNMB3,
SCN7A, ASF1B, DDA1, HM13, UBR7, GON7, ZBP1, PICK1, CRK, SLC22A24, ZNF776, RFC2, SFTPB, GJA1, ZBTB46, BRSK1, GRIK4, SNRPD3, GUCD1, AOX1, NME1-NME2, HBS1L, VSIG8, PPP2R2B, SCEL,
RARRES1, RTN4R, MED18, ATP6AP1, B3GALT5, CLDN8, ACTN2, CRB3, ACP5, GARIN1B, FAIM, OR5I1, TESMIN, WDR53, PLEKHF2, STEAP3, MORN3, TRAPPC9, KRTAP10-5, SACK1H, RITA1, CABYR, TRNP1, COX4I2, GPR32,
CLMP, TAAR5, LRR1, ESYT2, TMED3, SMIM35, CREM, GFRA1, CUL2, FAM234A, HS6ST3, CCL22, THEMIS2, RGS14, SCN10A, EBLN2, DPPA4, HOMER2, RPA4, PRSS8, ACHE, TEX13D, FCN2, ESPL1, TNN,
TTR, TLDC2, TTC5, ANO1, IL1B, ADH1C, ELK4, OR13C2, ACR, NANOG, OR51G1, KIF15, SLC9A8, MOCS1, FHAD1, GPR152, SCAPER, ACSM5, GCC1, EIF3C, ATP11B, BBLN, AP1M2, GPBP1, SCRG1,
BDH1, FOXA2, ANKRD13A, C2CD2L, MYLK2, TTC24, NUDT1, MRM2, CABP5, ADGRA2, OTUD3, ENO2, ATP6V0C, IGFN1, MRPL16, CPLANE1, CD300LD, DDB2, TMEM144, COX20, SERPINA7, MAD2L1, NEK6, NAPSA, APOL1,
METTL13, TINAG, FLII, GFM1, ARID5A, AKIRIN2, PRR15L, PLK3, CTU1, CIMIP2A, MRFAP1L2, TMEM91, ADORA2B, MCUB, SERPINA2, MRPS27, FIZ1, MAGEE2, DNAAF9, SCN4A, MUC12, TMEM132E, TSSC4, TMEM109, MAP2K1,
ATP5MGL, ETFBKMT, AIMP1, MTG2, POPDC3, IDUA, AQP10, MT1B, PFKFB1, DNAJC6, OR5B21, RHBDD2, OR10P1, MIGA2, SPSB4, ZNF429, HIGD2A, DNAJB13, MUC17, PTPN4, DNAJC5B, XRCC1, EPHB4, POLE3, ZBTB32,
LYZ, PTPRJ, CAPN1, NDUFAF3, TMEM219, ZNF708, TMEM164, PAQR5, PLOD1, ERLIN2, SYT15, ODAD3, DHODH, TTPAL, TNFSF12, SPTSSB, ABHD4, ARL6IP4, ATF5, PPM1M, PAIP1, FBXL6, OPALIN, ANKRD66, NRDE2,
CA6, ZNF474, PCARE, ZNF475, GTF2I, NAXD, NFXL1, GBP5, KMT5C, LIN7B, LYL1, PEDS1, CLDN22, CPLANE2, PWP2, RPS24, PGAP3, LRBA, LIN37, FLNB, TXNDC9, KRT86, DDAH1, USF3, ARHGAP15,
WSCD1, DBX2, PYY, DDX43, TGIF1, RAD51, GZMK, COA3, TMEM128, MROH8, SLC2A7, FAM209B, CLIP1, KIAA1143, CYP11A1, DCK, IGLL5, NXPE2, MRGPRE, SPACDR, TUBA3E, RPS6KA4, UQCRHL, ZNF572, DSPP,
ARHGEF15, GABRG2, LPP, KRTAP13-3, RGPD4, LMNTD1, SLAMF8, BCL2L15, E2F4, ACYP2, KCNJ18, MAPRE1, SLC37A2, FECH, CIC, FDPS, DLGAP4, TIMP4, SPDYE13, MXI1, ZNF780A, AMPD3, PFDN4, TOX4, APOL5,
CGN, SYSRN, H2BW2, PRCP, DAGLA, STAM, PCDHB9, RNFT1, TIMMDC1, RRM2, VWA5B2, FAM167B, SCYGR2, NAPG, PWP1, ZNF491, PSORS1C1, OR4D2, SMIM5, EXOC6, ICAM4, PALS2, MYADML2, MRPL33, PKN3,
ZDHHC4, POMK, ZFYVE1, COL13A1, ZNF107, AGAP3, EXD2, ARHGAP27, MUC2, SPEM1, CASP12, COL4A2, DDX39B, SLC8B1, SMARCA4, SH2D3C, IKZF4, CECR2, CHRDL1, PITHD1, CDC6, RPRD1B, KRT83, RPS26, GNA11,
ZNF551, MUSK, PARPBP, NUP37, SLC9C2, STK4, SLC23A3, DENND3, EXOSC8, SIGLEC16, POLD4, STX16, RAET1E, UBAC2, MARCHF5, ACBD4, WDTC1, MDM4, KRT81, CIMIP2B, EVPL, YIPF6, SRR, CTR9, COX6A2,
LCE6A, RPS6KA2, TPRN, LOC124905743, USP48, CDX1, RAB28, RAB6C, OR2AE1, DKC1, OR6C2, ERGIC3, HLA-E, CPSF2, APOM, ATXN2L, CDH24, OR6X1, RNF213, SH2D2A, ZC2HC1C, CYSRT1, NPIPB13, GPIHBP1, NCR1,
TTBK1, PPFIBP1, SLC22A25, PPARD, PWWP2A, CLPTM1L, MAST3, HBZ, CFB, ZACN, PCK1, CCDC83, ALPK3, COPG1, RESF1, CASP6, SPACA5, ZSWIM3, TPGS1, APPBP2, BAX, CLEC4C, CARMIL2, PBLD, BTN1A1,
CRIPTO3, ANKRD2, BSG, DGAT2L6, ASAH2B, HOXA3, CALML5, ATG4C, FZD4, CBFA2T3, PDCD10, COLEC12, OR51I1, GJB5, PRSS41, THAP3, GGNBP2, SUSD2, TMEM247, OXSM, DGAT2, OSBPL6, SDCBP2, LTBP4, DCAF7,
KRTAP21-1, KARS1, PEX5, PGPEP1L, TCF7L2, SQOR, ZNF696, ACTR3B, CNTF, CEBPB, BIRC5, CCZ1B, H2BK1, CNTNAP1, OR1M1, NR2F1, SLC29A2, IQCK, TMEM9, STUM, FBXL7, RPLP0, NEK11, OLFM4, WDR97,
ARG2, CDSN, ANO9, SULT1B1, WNT5B, MFSD1, SLC6A20, PTGDR, RBM3, UBAP1, SHLD2, UGT2A1, BEND3, PLS1, TREML2, SLC25A27, CYP39A1, ADM2, TRIM49D2, CER1, NDUFB1, MESP2, MAP2K5-DT, IL1R2, HEATR9,
SOCS5, ZNF646, ZNF668, RMI2, CBFA2T2, GALM, IFT25, LAIR2, OR51V1, DNAH6, ADRA2A, DRD2, SYNGR3, LRP8, MDN1, BOLA3, RNF220, MANBAL, CCL24, PLOD2, GRAMD1A, PF4, FOXR1, TXNRD2, MRC1,
RPS8, OR10R2, MRPS17, ITGB3, EIF3M, CAPZA2, PTCH1, NPEPL1, XTBD1, SCUBE3, AVIL, FES, RRM1, KCNE5, PDE1B, PRIMPOL, SPATA46, SOX6, SH2D6, U2AF2, SPAG1, MCU, AQP3, CLEC18A, CTRB1,
SSR1, NR2E3, ZNF233, ST20-MTHFS, FUT5, DNAAF3, SERPINB10, STX3, THRSP, ZNF267, RIPPLY1, ELF5, MAGEF1, NHP2, EFCAB6, RBMS3, TMPRSS9, OR6J1, RNF141, STAB1, RAB3IL1, NOSIP, LZTS2, SLC71A2, PRR19,
KIN, TMEM186, PLXNB1, IZUMO2, FCRL4, MAP3K11, CSNK1E, RALGAPB, SAA2, NUP93, WT1, SOX10, MEAK7, CAVIN3, LEKR1, ENPEP, KCNAB2, FMO3, USP36, KLF7, PLCE1, MOXD1, SLC25A19, SPINK7, OR10S1,
FMC1-LUC7L2, ZNF493, ZNF90, HOXD12, MS4A10, ZNF587B, PILRA, MED30, CIMIP2C, CCDC25, BPY2B, BPY2, CXCR5, CLTCL1, TMCO5A, ELMO2, STX1A, TMEM233, ZNFX1, MOG, LAYN, ACADVL, UQCC3, ITLN1, LRRC47,
OR5J2, CCKAR, PRXL2B, UBQLN1, SLC16A3, KPNA6, FAM131A, ZNF16, S100G, ABCB8, ARHGEF17, IL22RA1, OVCH1, ETFRF1, XYLB, SPEM3, ALAD, SNPH, FBLN2, PM20D1, ITGA4, CFAP53, SETMAR, ASCL4, OVGP1,
CPLX2, SSBP1, OR2V2, HCCS, CALCB, FAM90A26, TRIM9, ZBTB44, SMTN, POLR2D, FAM47E-STBD1, D2HGDH, LAMC2, C4B, C4A, KLRF1, FLRT3, GP2, CSPG4, POLR2G, TMEM169, ABCB11, VPS25, SELPLG, MPO,
EMP2, PLCH2, INHBA, NPHS2, PPDPF, DCAKD, TM4SF19, FGA, PRSS22, PPIL3, SPMAP1, SLC5A10, NPSR1, NOL12, RASGEF1B, VIT, JARID2, LMAN2, RNF11, PECR, GNG10, SLFN13, AQP2, TFAP2A, MLXIPL,
FLVCR1, UCMA, LAMTOR4, PHF1, REM2, FCRLB, RAD9B, VPS29, AANAT, CTSL, SMR3B, OR52E8, TEX13B, GDNF, TMED7-TICAM2, IL27, SBK2, WASHC2A, WASHC2C, CXCL13, ZNF692, ETFA, SCYGR3, VPS45, IST1,
TAF11L2, VCY1B, FBXL19, RD3, CFAP77, LRRC34, TRIM41, KANK2, OPRM1, PCDHAC1, FOXE3, PCDHA6, TIGD4, XCR1, CACUL1, PARM1, ERBB4, EGFL8, ARL14, IL17RE, CNTNAP2, DSG4, ZNF844, ULBP1, AMOT,
KRT82, LMNTD2, NTMT2, IL18, ABCG8, ZNF613, RPS4Y1, ABCB1, ZNF772, LSMEM1, KCNS1, KRTAP20-1, LRRC37A3, ARHGEF40, DCAF4L1, ABCC1, BLTP3A, IGSF9, WNT10B, TNFRSF13B, LIPT2, TMEM92, MED11, CXCL17, VGF,
TXNRD1, MMP15, LRRC66, FAM149A, BTBD17, CD3D, NETO1, GPM6B, SLC35F3, OPTC, ZNF358, SPON1, SEC61G, STRIT1, EXO1, CP, CCDC88B, CHID1, MEIG1, MRAP, OAF, TRHR, MMP1, ITIH5, MYO9B,
MSH5, SLC7A8, RARG, CCN5, FOXN4, LCLAT1, FNDC8, OR2B8, SRMS, SPATC1, ARHGEF9, RUFY1, EID3, GDI2, NRN1L, TPGS2, CDC20B, ECHS1, SLC9B2, USP17L2, USP17L7, FYCO1, ZNF569, SRP68, OR52B6,
RDH10, FOLR3, RGPD8, UBIAD1, DCD, TIGAR, KLHL13, BICDL1, BTBD10, LAMP3, HECA, RTL1, KIR2DL3, RAP2C, HIP1R, UBE2D1, RALGDS, FAM170B, ATP6V0D2, KLHL4, OR10T2, WLS, MBD4, UCN3, NIT2,
SPCS3, CIROZ, SACS, NCR3, BLTP1, ACY3, TENM3, KRT6B, KANK3, ALKBH7, GAR1, SUPT3H, CTCF, CCDC86, NPIPA6, CDK20, NPAS1, NREP, ZNF735, SLC9A4, ATP5MK, IFT43, A2ML1, NPIPA3, DQX1,
EIF4EBP3, HTR6, TIMM9, ZNF155, NPY4R2, MIURF, WSB2, WAS, EFHD2, IL2RG, CAPN13, PODXL, VPS33B, CMTM1, CUEDC2, LY6G6C, GBA3, ZC3H4, CDH22, FABP7, MAP1LC3A, ADGRG1, RBMXL1, CNTNAP4, KYAT3,
DDIT3, LBX2, CWF19L1, SDE2, RPL6, TEX35, LIMA1, TBCC, ZNF705B, SCGB2B2, CD38, CUZD1, SERPINB13, GDPD3, MRLN, HS3ST5, TMEM68, ASXL3, NUPR1, PSME1, REC114, SPANXN4, DDX20, NRIP2, PER2,
KLF10, FRMPD1, RUFY2, PLA2G4C, WNK2, ZNF728, NUP188, DOLK, CFHR1, SPACA3, ZDHHC15, PCCA, SLC7A4, CD80, PSMD11, PLIN5, TBX5, GOLGA6L2, ANKRD62, PEBP4, TRIAP1, GABRD, LZTS1, SF3B2, SIGLEC9,
KCTD7, RHCE, LGALS16, RNF121, TBCA, TNS4, DIS3L, LASP1NB, GTF2H2C, GPS1, PCDHGC4, MINAR2, GNA12, OR7G1, APOBEC3D, ACOT13, TDP2, UFSP2, ZNF391, PRSS16, CFAP96, DCAF15, MIDN, DBF4B, SAXO4,
SLC39A1, DIO2, KHDC1L, NRP2, RPL35A, PCGF5, PRPF38B, MPV17L, CBLN3, CNN1, EPDR1, STS, DDO, TPRX1, PTPRCAP, GRWD1, VPS28, AKNA, MRTFB, SWSAP1, BRD9, TRIP13, PPP1R14D, LYSMD3, DDX19A,
PABIR3, LRP5, TTLL6, LGALS14, EME2, PKNOX2, MTHFD1, NHLRC1, CEP135, PRICKLE1, GZMH, IL23A, ZNF234, LDLRAD3, ESRP1, ZNF263, MANSC1, CAMKMT, PREPL, CAGE1, FRMPD4, DDX47, ITGA2, TGFBR3L, PPID,
SLC16A12, ADIG, TAB1, TRAF5, ZBTB7B, LMAN1, SLURP2, IGF2BP1, CYP26C1, ZC2HC1A, ENTPD7, TMEM117, FBXO7, GALNT17, SLC22A7, MAPT, BCO2, PKD2L2, IL17RC, VGLL4, PRKCA, POFUT3, CASP14, WHR1, SKAP1,
ACTL10, PFKFB2, HADHA, ANXA7, TSPO2, RDH5, TNFRSF10C, CEP162, SERPINB12, PPP2R5A, FXYD4, NKD2, GHRHR, KCNJ5, LRRN3, PKIA, ZNF181, CYB5R5, CNRIP1, POMT1, ZNF552, NFE2L2, CLIC6, EFNB3, OR51F1,
AGO4, EGF, TSC1, FYB2, GLT6D1, WBP1L, DOCK11, CCL28, EIF2B2, ACE, UVSSA, FASN, TNFRSF1B, PRPF3, DIP2B, PRRC2B, MMP24OS, PLA2G7, ZNF577, SPATA12, ITIH1, CD300LG, VAV1, UQCR10, SPDYE21,
CHD9, ITGA6, ZMAT5, GPATCH2, TP53INP1, OR13C3, MILR1, CEACAM6, LCE1B, CBLL2, ZNF527, PCSK9, OR10G9, BICRAL, MS4A3, AGXT2, XPO7, BUB1B, OR10X1, BPHL, RARB, ALDH4A1, PPP3R1, ATP7B, CCDC22
